Gene list: regulation of protein kinase B signaling (GO:0051896)
Species: Danio rerio
Database: FishEnrichr library GO Biological Process 2018
Set type: genes annotated to a Gene Ontology biological process

Genes (17):
acsl4a, aggf1, cep55l, inpp5ka, inpp5kb, lims1, lims2, phlda3, phlpp1, ptena, ptenb, rictora, rictorb, socs1a, tp53bp2a, tp53bp2b, tsc2
